Transcription factor: DRAP1 (DR1 associated protein 1)
Species: Homo sapiens
Database: ChEA3, ARCHS4 co-expression library
Content: the 300 genes whose expression follows the factor's most closely across public RNA-seq samples

Co-expressed genes (300):
CFL1, PFN1, PPP1R14B, RAB1B, FOSL1, SART1, EIF5A, ARHGDIA, RPS6KA4, NIBAN2, AP1S1, RBM42, GNB2, SDF4, SZRD1, ACTN4, RAB5C, IRAK1, AKT1S1, GIPC1, PXN, PKM, CENPB, ARL6IP4, RALY,
WDR1, AP2S1, PRKCSH, TSPAN4, NACC1, PKN1, SYDE1, U2AF2, ACTN1, CAVIN1, RAB35, CCDC124, ITGA3, YKT6, LY6E, NELFB, BAX, HMGA1, SLC52A2, UBE2M, PLIN3, SH3GL1, UBE2S, DAPK3, AP2M1,
EMP3, SF3A2, RPL8, CAPNS1, ERF, USP5, ATAD3A, CD151, HSF1, ZYX, TMED9, EEF1D, FOXD1, DVL1, CORO1B, FLII, OGFR, MAP2K2, ZNF787, PDLIM7, EPHA2, SCAF1, LMNB2, ADRM1, PES1,
LRRC59, SCYL1, TNFRSF12A, MYO1C, SLC16A3, SF3B4, RHOC, KLF16, EIF3G, NT5E, TSPO, CDC37, EMD, FLNA, GET3, BOP1, MAP7D1, TPD52L2, MRPL12, CAPZB, COPE, GNAI2, PSMD2, RNH1, RRAS,
CHPF2, CLTB, HPCAL1, SLC2A4RG, CLPTM1, MYH9, PNPLA6, LASP1, RAVER1, PPP4C, ATP6V0C, PSMD3, SH3BP5L, TRAF7, TFE3, PTPA, EVA1B, NCLN, CAPN1, LMF2, PLP2, PDAP1, STUB1, RANGAP1, NUCB1,
ZNF865, SHC1, OAZ1, CTDNEP1, GANAB, PPP6R1, SEC61A1, GRINA, TRAPPC1, TWF2, ALYREF, SNRPA, PLEC, LGALS1, TOR4A, AURKAIP1, SLC4A2, BCL9L, MGAT4B, DCAF15, MOGS, TSPAN17, RNF167, VARS1, FPGS,
RIC8A, NOC2L, LOXL2, ARPC1B, HOMER3, MAF1, PTMS, MTA2, ZNF598, FKBP1A, PAF1, RPL28, MYDGF, TMUB1, STIP1, LMNA, BSG, PPP1R18, EDF1, SEPTIN9, CALR, SCRIB, TGFB1, CANT1, P4HB,
FADD, MBOAT7, DPP7, PRMT1, EHD2, FAM50A, SNAPC2, TUBB6, VEGFC, HMG20B, HNRNPUL1, CLIC1, FSCN1, INTS1, UBTD1, CHMP1A, RPUSD1, EIF4H, CPTP, CYC1, PRPF19, RAD23A, IRF2BP1, TAGLN2, PLOD3,
STX10, BAG6, SLC75A1, SCARF2, APH1A, ELOVL1, INO80E, RAB11B, ELK1, RPS2P5, SUPT5H, MYOF, CAPN2, JOSD2, RIN1, POLR2E, RNF126, TNFRSF1A, FKBP10, LMAN2, DDA1, SSBP4, CYBA, TMEM109, HNRNPL,
DDX54, NR1H2, XAB2, BANF1, ISY1-RAB43, SSNA1, COL13A1, TMEM259, H2AX, EIF4G1, FXYD5, DOHH, CAVIN3, ADAM15, MRPL28, ISOC2, RPS9, MVP, TRIP6, TAF6, EHD1, CLTA, SHARPIN, GAS6, SORBS3,
FBL, GALNT2, NAPA, NCOR2, CIZ1, PPDPF, PLOD1, LOXL1, CHMP4B, SUMO3, ANXA6, HDGF, AKT1, PLCB3, ZDHHC8, MRPS34, CCDC85B, LAMP1, MAP3K11, GPC1, RCN3, G6PD, MMP14, HNRNPUL2-BSCL2, RUVBL2,
LZTS2, EIF3B, PCNX3, MZT2B, CCDC71, ANKRD52, PRELID1, PYGB, MSN, PFDN6, SMTN, GPAA1, TRAM2, CSNK1G2, HGS, EFHD2, ARF5, TRIM28, KIFC1, NHERF2, ARFGAP1, HM13, PTPN23, RPS16, RRS1
